# Primary Focal Segmental Glomerulosclerosis

Organism: Homo sapiens
Source: Enrichr library DisGeNET
Set type: genes associated with a disease
Resource: https://www.disgenet.org

Genes (12):
- ACE (angiotensin I converting enzyme)
- ACTN4 (actinin alpha 4)
- AGTR1 (angiotensin II receptor type 1)
- APOL1 (apolipoprotein L1)
- CD2AP (CD2 associated protein)
- HLA-A (major histocompatibility complex, class I, A)
- KLF15 (KLF transcription factor 15)
- MYH9 (myosin heavy chain 9)
- NPHS2 (NPHS2 stomatin family member, podocin)
- PAX2 (paired box 2)
- PTPRO (protein tyrosine phosphatase receptor type O)
- SYNPO (synaptopodin)
